left sided brachiocephalic trunk
Mus musculus, Mouse Genome Informatics, Mammalian Phenotype annotations of single-gene genotypes

the brachiocephalic trunk arises on the left side of the body, often seen in conjunction with right aortic arch

Identifier: MP:0013953
Parent terms: is a abnormal brachiocephalic trunk morphology

Genes whose perturbation gives this phenotype (2):
- Prrc2b (proline-rich coiled-coil 2B): Prrc2b<tm1a(EUCOMM)Wtsi>/Prrc2b<tm1a(EUCOMM)Wtsi>
- Morc2a (microrchidia 2A): Morc2a<em1(IMPC)Wtsi>/Morc2a<em1(IMPC)Wtsi>
